Organism: Homo sapiens
Source: Enrichr library Enrichr Users Contributed Lists 2020
Set type: gene lists contributed by users
Resource: https://maayanlab.cloud/Enrichr

Genes (354):
AAAS AAK1 ABCB7 ABCG2 ACER3 ACSL1 ADD2 ADH5 AFF1 AFF4 AFTPH AK6 ANKFY1 ANKRD13C ANKRD27 ANKRD28 ANKS6 ANO10 AP3B1 AP3D1 AREL1 ARID4B ARSB ASAP1 ASH2L
ASPM ATAD2 ATAD5 ATG7 ATP13A3 AURKA BACH1 BAZ1A BCCIP BIRC6 BMP2K BPI BPTF BRAF BRAP BRCA1 BRCA2 BRWD1 BTAF1 BUB1B CAPRIN2 CASP8 CCNE2 CD44 CD47
CDC42BPA CDK5RAP1 CEP152 CEP295 CEP57L1 CHD2 CHD9 CNIH3 COG3 COG7 CPOX CREB1 CREBBP CRY1 CSPP1 CTPS1 CUL4A CYB5R3 CYBB DAGLB DCAF6 DCTN4 DDX1 DENND4C DENND5B
DHX15 DHX8 DMTF1 DNA2 DNAJC11 DNAJC6 DPAGT1 DPP8 DYNLT1 E2F4 E2F6 EGLN3 EGR1 EIF2AK1 EIF3A EIF4G2 ELOVL1 ELOVL6 EMC7 EOGT EPB41 EPG5 ESPL1 ETNK1 EWSR1
EZH2 FAM20B FANCL FARS2 FBRS FBXL20 FBXO33 FBXO9 FECH FIP1L1 FN3K FOXN3 GALNT2 GAPVD1 GART GCLC GIGYF2 GIT2 GNAQ GON4L GPATCH1 GPATCH2L GPHRA GPHRB GRHL1
GSR GTF3C1 HDAC8 HECTD1 HERC1 HIP1R HIVEP3 HNRNPA2B1 HNRNPA3 HNRNPD HNRNPLL HUWE1 IFT122 ILF3 ING5 INTS7 IREB2 ITCH ITGA4 JADE1 JARID2 KANSL1L KCNQ5 KDM4B KDM5D
KDM6A KDM7A KHSRP KIDINS220 KIF23 KIF5B KLHDC4 KREMEN1 LARS2 LCMT1 LEF1 LETMD1 LMTK2 LONP2 LPCAT3 LPIN2 LPXN LRRC28 LRRFIP2 LTBP1 MANBAL MAP2K4 MAP3K12 MARK2 MARK3
MAST3 MCM9 MDN1 MED13L MEF2A MFAP3L MGA MKRN2 MLH1 MMS22L MRPS31 MRRF MSL1 MTOR MYO1F NBAS NCAPG NCBP1 NCK2 NCOA4 NDUFA9 NEK1 NEK7 NFIA NIPBL
NPTN NR1D2 NR3C1 NUDT21 NUP62CL NUP93 NUP98 NUSAP1 OMA1 PABPC4 PAIP2 PAK2 PANK2 PANK3 PATL1 PBRM1 PCGF1 PDHX PDIA5 PDIA6 PDPK1 PDPK2P PDS5A PHACTR4 PHF20L1
PIK3C2A PKD2 PKN2 PLCB2 PMS1 POC1B POLB POLR1A POU2F1 PPA1 PPP1R21 PPP2R1B PPP2R3B PPP2R5C PRKAA1 PRKAB1 PRMT5 PTK2 PTPN9 RAB14 RAD23B RANGAP1 RBBP7 RBM33 RBM39
RDH13 RFWD3 RGS6 RHOT1 RIF1 RNF145 RPE RPEL1 RPL35A RPN1 RPRD2 RRN3 RRN3P2 SCAMP1 SCLT1 SDAD1 SEC16A SENP2 SESN3 SF3A3 SF3B2 SHPRH SIPA1L3 SKAP2 SLC38A5
SLC38A9 SLC7A5 SLX4IP SMAD2 SND1 SNX29 SNX29P2 SOX6 SRSF4 ST7L STAG2 SUPT20H TAF2 TAF6 TBCD TBCK TECPR2 TFCP2 THOC2 TMC6 TMEM106B TMEM106C TMPO TNRC6A TPGS2
TPP2 TRIP12 TRIP4 TRMT44 TSPAN5 TUBGCP6 UBA52 UBAC2 UBE2E3 UBE2G2 UBE2H UBE3B UBE3C UBE4B UBR4 UBR7 UBXN2A UGGT1 UROS USP15 USP24 USP32 USP37 USP6 USP7
USP8 UTY VEZT VPS13A VPS16 WDFY3 WDR18 WDR41 WDR43 WDR7 XPNPEP3 XPO7 XRCC6 YME1L1 YY1AP1 ZBTB16 ZBTB35 ZC3HAV1 ZCCHC2 ZDHHC2 ZDHHC5 ZFHX3 ZKSCAN3 ZKSCAN4 ZMYND8
ZNF236 ZNF451 ZNF518A ZZEF1

Gene list: BPD circular RNA
